microRNA set: GO0005786 signal recognition particle endoplasmic reticulum targeting
Species: Homo sapiens
Database: miEAA, miRWalk GO mature

microRNAs (14):
- hsa-miR-421
- hsa-miR-320b
- hsa-miR-92b-3p
- hsa-miR-33b-5p
- hsa-miR-221-3p
- hsa-miR-320a-3p
- hsa-miR-1229-3p
- hsa-miR-16-5p
- hsa-miR-196a-5p
- hsa-miR-26b-5p
- hsa-miR-365a-3p
- hsa-miR-877-3p
- hsa-miR-18a-3p
- hsa-miR-423-5p
